Organism: Candida albicans SC5314
Source: Gene Ontology annotations
Aspect: biological process
Evidence codes: IBA biological aspect of ancestor

Genes annotated directly (1):
- CAALFM_C603620CA (putative phenylacrylic acid decarboxylase): involved in, IBA

GO term: ferulate metabolic process
The chemical reactions and pathways involving ferulate, (2E)-3-(4-hydroxy-3-methoxyphenyl)prop-2-enoate.
Identifier: GO:0033494
Synonyms: ferulate metabolism
Parent terms: is a phenol-containing compound metabolic process; is a monocarboxylic acid metabolic process; is a olefinic compound metabolic process
